neutral lipid metabolic process
Homo sapiens, Harmonizome dataset GO Biological Process Annotations 2015

The chemical reactions and pathways involving neutral lipids, lipids only soluble in solvents of very low polarity. (Gene Ontology, GO_0006638)

Link: http://amigo.geneontology.org/amigo/term/GO:0006638
Set type: biological process

Genes (94):
CETP, ACACA, ANG, INSIG2, ABHD6, ELOVL3, FASN, GPD1, ELOVL1, ACLY, AGPAT3, APOA2, SLC25A1, APOBR, GPAT4, PRKACA, CAV3, SNCA, ELOVL4, TECR, CAV1, SLC27A5, APOC1, TNXB, G6PC1,
APOF, DGAT1, PPP1CA, DAGLA, AGPAT2, DGKD, GPAM, SLC22A4, ELOVL5, MOGAT1, AGPAT1, GPAT2, CPT1A, CAT, PGS1, FABP4, AGPAT4, ELOVL6, PNPLA3, MOGAT2, APOB, PPP1CB, DBI, ACSL5, ABHD5,
GPX1, PTPN11, ACSL1, ELOVL7, APOH, PLCE1, LPIN2, PCSK9, APOC3, LPCAT1, LIPF, HSD17B12, DGKK, SIRT1, PRKACG, ACSL4, ABHD12, ACSL6, GPD1L, LPIN3, APOA5, PNLIPRP2, MGLL, CPS1, NKX2-3,
AGPAT5, PPP1CC, ELOVL2, PLIN1, PNPLA2, LPIN1, MOGAT3, LPCAT4, GK, LIPE, LCLAT1, CYP2E1, LPL, DGAT2, APOE, LIPC, PRKACB, GPAT3, INSIG1
